Char syndrome
Homo sapiens, DISEASES (Jensen lab), knowledge channel; confidence from 1 to 5

A patent ductus arteriosus with facial dysmorphism and abnormal fifth digits.

Identifier: DOID:0060563
Synonyms: CHAR; Patent Ductus Arteriosus With Facial Dysmorphism And Abnormal Fifth Digits
Parent terms: is a patent ductus arteriosus; is a syndrome; is a Multiple Abnormalities

Genes annotated directly (1):
- TFAP2B (transcription factor AP-2 beta): confidence 5, MedlinePlus
